Organism: Mus musculus
Source: Enrichr library Allen Brain Atlas
Set type: genes expressed above or below the brain average in a brain structure
Resource: http://www.brain-map.org/

Up-regulated or higher (301):
Lonrf3, Bcl9l, Lrrc25, Tmem213, Hsf2bp, Tacr1, Fbxl12, Bpifb3, Tmc6, Hsd3b7, Rin2, C4ORF26, Il1b, Sstr1, SLC22A24, Wnt3a, Gba1, Tmem219, Zfp354a, Bdh2, Crabp2, Runx1t1, Pole, Hyal3, Tnfaip3,
Dach1, Scn5a, Armc7, Pde6a, Tmc4, Pou2af1, Pglyrp3, Lenep, Mro, Hdgf, Cnfn, Disc1, Slpi, Unc119b, Icos, Atg4a, REG1A, Nphs2, Gnmt, Lysmd3, Muc15, Ggt1, Gja3, Adcy6, Egfr,
Epx, Prss21, Gnb1l, Slco4c1, Peli2, Pbld1, Cog8, Fgfbp1, Rnf183, Gpc6, Inmt, Kcne4, Tmem186, Nup43, Ppm1g, Dnase1l3, Lrba, Ears2, Lamp3, Fign, Adcy4, Eif4enif1, Magt1, Dsg1a, Lrrc10,
Slc43a1, Il17d, Pabpc1l, Bik, Tmlhe, Prr15l, Lrrc69, Kcnb2, Efhc1, Smpx, Clec7a, Cdc73, Abhd5, Krt76, Zfp263, Hspa1l, Ccr10, Nfxl1, Riok1, Noxa1, Mn1, Tsga10ip, Nuak1, Gp1bb, Klk12,
Wdpcp, Cd163, Smc5, Pnmt, ZNF334, C12ORF50, Nyx, Sptlc1, Ccdc93, Ccdc59, Il20ra, Slc5a2, Dpm3, Snx20, Sim1, Eif4ebp3, Rabgap1l, C19ORF44, Gch1, Mical2, Tmcc3, Cenpe, Zswim3, Tasp1, Aldh3b1,
G3bp1, Cdh16, Flt3l, Gucy2c, Hinfp, Fgr, Nme3, Crybb1, Mc4r, Hnf4g, Mov10, Rtl3, Mtmr10, Scp2, Mep1a, Btn2a2, Plac1, Matn1, Tekt3, C9ORF85, Cuzd1, Cer1, N4bp1, Chek1, Dppa4,
Pnlip, Tcf21, Marcksl1, Tap2, Ube2l6, Mfng, Irak3, Slc1a7, Chad, Csnk2a2, Ikzf1, TTC30A, Fras1, Slamf9, Plin5, Nr1h4, Tmem65, Pnck, Ucp2, Zbtb34, Bnip2, Bambi, Cdh19, Deup1, Btg4,
Aurkb, Hoxa4, Pcdha4, Rccd1, Pglyrp1, Marveld2, Allc, Tmed1, Ccin, Ccrl2, Acap3, Kctd19, Npb, Vrk2, Pdgfc, Emp3, Lgals4, Slc33a2, Abcg2, Cbx5, Slc25a32, Lyl1, Proc, Fcgr2b, Myocd,
C1ORF228, Acot8, Septin14, Glra3, Lypd1, Mrgprx2, Bnipl, Ttll3, Irag1, Rftn1, Pdgfrl, Cd38, Slc16a8, Tmprss11a, Mcm4, Slc13a5, Grin1, Vwa2, Ephx3, Trim26, Fbxo8, Cdc42ep5, Dmrtb1, Pah, Kcnk5,
Lmbr1l, Macrod1, Adgre5, Ccnb1, Il2rg, Tmem239, Meltf, Cdo1, Nup160, Ap2m1, Nrm, Gfod2, Tram2, Antxr2, Hoxb1, Kprp, Lsm12, Avp, Erlin1, Eif4a3, Ccdc122, Angptl7, Slc67a2, CYP3A7, Scg2,
Tceal9, Galnt5, Lck, Kti12, Aldh18a1, Terf2ip, Galnt11, Cyp27b1, Rcc1l, Vil1, Rpl21, Slc44a4, Sgcd, C6ORF211, Klhl36, Gnrh1, Slc1a5, Slc13a3, Gprc6a, Cckar, Pum1, Klhl5, Cav1, Dcbld1, Sall1,
Stc1, Rnpepl1, Cops8, Ror2, Ankmy2, Lrrc18, Klhl10, Fhl1, F8, Aldh16a1, Sox14, Gnaz, Mst1r, Pfas, Nr1i3, Oma1, Snip1, Gngt2, Gja5, Ehf, Cmtm7, Cxcl13, Hsd3b1, Bcl2l12, Gbp2,
Igbp1

Down-regulated or lower (300):
Snph, Plaat1, Rbm15b, Marchf11, Gcn1, Micall1, Ralgapa1, Grem1, Nr1d2, Slc5a8, Ostn, Krt6b, Il36a, Etfa, Marchf4, Thy1, Taf11, Iars2, Med18, Tmt1a, Suclg1, Gga3, Usp54, Hdx, Rfx6,
Bbx, Cntnap2, Amn, Lif, Jam3, Smc2, Nmral1, Prpsap1, Xrn1, Purg, Xbp1, Klc4, Slc39a14, Lingo4, Aifm3, Prr18, Ubr1, Cep295nl, Hc, Ak4, Brdt, Immt, Cmas, Fgf17, Plekha7,
Sema7a, Usp42, Setx, Rpl30, Nrbp1, Casp9, C15ORF27, Zfp182, Stk31, Pus7l, Wbp2, Pigo, Sgo2a, Pin1, Scgb1a1, Dok1, Zfp354b, Pusl1, Cldn22, Phb1, Dap3, ZNF519, Stard5, Pptc7, Nup210,
Cxcl3, Nat8l, Dao, Reps2, Ctla4, Zfp1, Snw1, Med19, Eif2b5, C17ORF62, Trim3, Mtrr, Pak1ip1, Nfe2l3, Zfp260, RPS4Y1, Zdhhc9, Tmem214, Zfc3h1, Exosc1, Klk9, Smarcd2, Pik3c2g, Rdh14, Adgrd1,
Veph1, Nprl3, LOC102723899, Gpm6a, Pnn, Rgs9bp, Bysl, Hexim2, Hspa8, Cpsf4, Sdcbp, Mypop, CLCA4, Dytn, Ank, Sec24a, Trpm5, Prkra, Tbcd, Iah1, Rrp1b, Pnliprp1, Zswim5, Mrpl22, Sprr1a,
Ros1, Snapc3, Calr3, Best1, Dand5, Rgs5, Snx29, Slc22a15, Rd3, Fut4, Cel, Cib3, Ncapg, Cops5, Nfasc, Avl9, Gnb3, Stk25, Cops3, Psme3ip1, Atp6v1g2, Hecw2, Msl1, Srd5a3, Adipor2,
Zbtb40, Pex13, Zfp91, Gab1, Cdc23, Ociad1, Mrpl34, Itfg2, Sod1, Larp4, Exog, Fbxl17, Kcp, Pcgf3, Kcnk7, Morn1, Mars2, Mtrex, Pgc, Tektl1, Txndc17, Ccdc116, Ddit3, Urgcp, Col19a1,
Atic, Ndufaf2, Unc5b, Kcnq2, Fsip2, Ehmt1, Pold4, Ppp2r2d, Tubb2b, ACSM2A, Slc37a2, Tom1l2, Dmac2l, Ppp1r9b, Klhl17, Abraxas2, Nap1l3, Pabpc5, Slc35b1, Tigd2, Orai2, Sec24b, Tyw1, Xkr5, Fnip2,
Phlpp1, Iqcg, Pmm2, Auh, Asb13, Chat, Zfp667, Eif1b, Fam193a, Asb5, Pcid2, Ccnl1, Sik3, Ptprm, Slc12a5, Mutyh, Ckap5, Septin2, Adgrg1, Ube3c, Hagh, Pter, Zfp687, Llgl1, Nsfl1c,
Plaa, Ugcg, Acat2, Sgpl1, Haus2, Rnf103, P2rx5, Msl3, Pcm1, Psat1, Tmc3, Tsga10, Rhog, P2rx4, Pla2g1b, Crybb2, ZNF383, Col15a1, Cstb, Etfb, Myo1d, Neu1, Tsga13, Fto, Slc5a12,
C12ORF65, Snrnp35, Esrrg, Sema4a, Nbeal2, Nars1, Dnmt3a, Stk38l, Hs6st1, C14ORF166, Pag1, Mthfd1, B3galnt2, Neurog1, Matn3, Adamtsl2, Cnst, Tspan11, Bltp3a, Antkmt, Ring1, Jrkl, Ap3s2, Tmprss5, Mthfd2l,
Galc, Bcat1, Hoxa5, Aktip, Nkain3, Or56a3, Drg1, Chchd1, Zbtb4, Dnm1, Cttnbp2nl, Cd1d1, Pgam1, Abi1, Bsdc1, Mospd2, Acyp1, Septin7, Hp, Mageb5, Tmem74, Ephb1, C14ORF93, Tlcd3b, Skic3

Gene list: layer 2 of LOT
